Organism: Homo sapiens
Source: ChEA3 tissue library, heart
Content: genes co-expressed with the factor in samples of this tissue

Co-expressed genes (300):
CRNKL1, ZNF709, PIBF1, ZNF627, ZNF14, MIS18BP1, USP1, PRMT9, RAD54B, SACK1B, AASDH, ETAA1, ZNF887P, PALS1, PLAG1, DCLRE1A, GSTCD, ZNF180, SPATA7, PAPOLG, FIGNL1, MAPK8, GPATCH2, ZNF107, HYLS1,
DESI2, LRP6, TRIM23, HLTF, PHOSPHO2, SMARCAD1, ESCO2, ZNF644, BCLAF1, ZNF678, TOPBP1, ZSCAN12, ZSCAN16, GEN1, ZMYM1, NXT2, GTF2B, PURG, TBC1D31, MIER3, SF3B1, TAF2, APPBP2, HSPA13, ZNF300,
SMAD5, ZBTB33, BARD1, KIAA1143, CSRNP3, APAF1, ASPM, MMP16, STAG1, LIN54, MYNN, MANEA, ZFAND1, CEP162, ZNF610, WDR76, ZKSCAN4, FAM111B, ZNF614, BORA, N4BP2, SPRTN, ARL5B, CENPK, CEP57,
ZNF487, PRTFDC1, CCDC191, POLR2B, MTMR8, WDR35, TMTC3, REST, MIB1, CCDC138, SUV39H2, ITGB3BP, GAS2L3, TOP2B, PDS5B, KLHL11, TGDS, DSN1, VIRMA, WDR5B, KIAA1586, ARMCX5, RAD18, RTKN2, TTK,
SIKE1, LRRC40, RPGRIP1L, ZNF551, ZNF518B, RPP30, GPBP1, ARL13B, C1orf74, RLIG1, ZNF681, FANCL, TOP2A, CENPE, ZNF138, CCDC15, ERI2, ZNF599, ING3, ZFP82, UBTD2, DDX52, SAXO6, ZNF454, ZNF77,
NUP35, SAMD15, FANCB, ZFP37, TOPORS, PWWP2A, RLF, IFT88, PANK3, RADX, GPRASP3, LTN1, KIF20B, KIF18A, KIF14, RNGTT, DDX18, ZNF45, BTBD7, ZNF836, JMJD1C, TBC1D5, NUDT21, DEPDC1, ZNF594,
SLX4IP, ZNF254, CEP290, CMTR2, SRFBP1, MPHOSPH9, CNOT6, SWT1, TRMT10A, NEDD1, CDK6, SPIN1, C11orf65, TCF12, BUB1, GORAB, TXNDC16, TBC1D32, SHLD3, DEK, NUP155, ZNF214, SKIL, ZNF33B, ZMYM4,
ZBTB6, ELMOD2, FBXO33, FRS2, PDIK1L, RALGPS2, QSER1, KDM5A, KBTBD7, RBL1, C4orf46, DUSP11, ZW10, ESCO1, CKAP5, ANLN, PYGO1, CDC23, XRCC5, ZNF329, DCAF17, OSBPL8, ARHGAP11A, FASTKD3, LZIC,
NUP58, ZNF823, WAPL, ZNF443, IREB2, ZNF776, RCOR1, SLC30A6, FBXO36, CIP2A, CDK14, MEX3C, TPR, PKN2, DHX9, ZBTB5, ZIK1, TMPO, KMT5B, THAP12, NDC1, BAG4, NOC3L, LMBR1, SUZ12,
SP4, ITCH, ZBED8, HECTD2, ETNK1, ALG6, MORC3, ZNF12, DDX50, ZNF420, UBA6, WDCP, WDR19, ZNF92, INTS2, SLF1, ZKSCAN5, POP1, ATF2, PPP4R3A, RAD51B, KLHL9, CCDC14, ZNF230, ZFP62,
PLK4, ARB2A, ZNF565, SRBD1, METTL14, U2SURP, CCNT2, TIA1, THAP9, MAN1A2, ANKRD50, IFT57, ZNF286A, TAF5, MB21D2, ICE1, ZBED8L, POFUT3, MINDY3, RBBP8, KIF15, FAM76B, AKAP10, FBXL2, HAUS6,
DPY19L1P2, EXOSC2, TAF1B, ARID2, RFX3, DHX40, H2BW2, KLF12, CCDC88A, ECT2, ZNF572, PMS1, YOD1, NEMP2, RBAK, VHL, SYDE2, HSD17B7, SMC6, ZNF830, ZNF616, MAGI3, VPS54, SENP5, ZFP14

Transcription factor: ZNF184 (zinc finger protein 184)
